# glycerol-3-phosphate O-acyltransferase activity

Organism: Schizosaccharomyces pombe
Source: Gene Ontology annotations
Aspect: molecular function
Evidence codes: IBA biological aspect of ancestor

Catalysis of the reaction: an acyl-CoA + sn-glycerol 3-phosphate = a 1-acyl-sn-glycero-3-phosphate + CoA.

Genes annotated directly (1):
- sct1 (glycerol-3-phosphate O-acyltransferase): enables, IBA

Identifier: GO:0004366
Parent terms: is a acyltransferase activity, transferring groups other than amino-acyl groups
